Kinase: STK36 (serine/threonine kinase 36)
Species: Homo sapiens
Database: KEA3, ARCHS4.coexp library
Content: genes co-expressed with the kinase across public RNA-seq samples

Co-expressed genes (300):
LDLRAD1, HYDIN, DVL3, HMGCR, GTF3C1, HERC2P2, FAM216B, STOML3, ODAD1, SDK1, NHLRC4, MAST2, CLXN, PELP1, LRRC71, NUMA1, ANKRD66, OSCP1, SPEF1, DCDC2B, MARCHF10, EXOC7, ATP5MGP5, DNAH3, ADGB,
CFAP70, PTMS, CLIC6, DNAAF1, TNPO2, FKBP10, MAK, MATCAP1, TMEM94, ATN1, PLXNA2, PPP1R16A, RIBC1, PIK3R2, DRC3, CTNND1, ARVCF, KRTAP15-1, MTFP1, CCDC78, CACNG6, KIF21A, CTAGE16P, LENG8, MAP6,
CCDC17, RBM12B, AUTS2, DENND2B, ADAMTS7, ZNF512B, CCDC33, ZMYND10, ATP2C2, MAGED1, SCGB1A1, FAM81B, ZMYM3, NWD1, CAPS, NSUN7, TSPAN1, DYNC1LI2, MUC5AC, RPS17P13, DNAH5, CFAP43, ABCC5, MUC15, ZNF664,
CYP2F1, OBSL1, ECT2L, MS4A8, DRC1, ABCA13, AIMP1P1, NYNRIN, CRACDL, ACIN1, ZBBX, SYNGAP1, TEKT4, AGBL2, IFT27, MAP3K19, VWA3A, CFAP126, DDX17, CUEDC1, MZF1, OVOL3, CELSR1, MTA1, LRIG1,
CHST9, GAS2L2, DNAI3, TSC2, TTC21A, AHSA2P, SPEF2, GOLGA8B, AK8, CCDC190, DNALI1, ODAD2, MPZL1, ERICH3, CIMIP2B, CCDC146, RABL2B, ZNF853, TEKT2, TPPP3, SOX12, SMO, EFHC1, WDR19, DENND6B,
CTNNA1, DNAH9, DYNLRB2, LOC102723475, FHAD1, FANK1, INTS3, PTK7, CFAP144, CFAP53, CFAP65, SAXO2, DNAH7, CFAP91, CFAP157, DYNC2H1, SLC22A23, TAF1C, CETN2, SETD5, IQCE, CNGA4, CFAP52, RSPH1, DNAH12,
AFDN, DNAI2, UBA1, ANKFY1, LPCAT4, ALDH3B1, CUL7, MYEF2, SLC35E2B, LAMA5, CCNL2, PRR29, CROCC2, ADCY6, CROCC, NRBP2, MSMB, DNAH6, CPSF1, SLC44A4, GOLGA2P7, UNC119B, CIBAR2, POFUT2, WDR38,
MAGED4B, CDHR3, ARFGAP1, ADH7, TMEM190, GOLM1, CFAP44, HDLBP, THBS3, LRRC23, UBXN10, ILF3, PLEKHS1, DRC4, B4GALNT4, DZIP1L, SPATA18, PTPRF, DDR1, LTBP3, IGKV1OR-3, TUBA4B, SNRNP70, TSPAN19, KDM5B,
CCDC40, COL27A1, APBB2, DTX3, UNC13B, SGSM2, CFAP100, GTF2I, MPDZ, VWA3B, DNAH11, DRC7, DNAI4, DNAAF3, CCDC14, SPAG6, ODAD3, CIMAP3, SLC25A29, PLCG1, CDH2, ARMC3, INPPL1, LAMB2, DNAH1,
SRRM2, PLEKHG7, DCLK2, CFAP77, SPAG8, CYTH2, CYP4B1, NEK11, APOBEC4, NLGN2, DNAH10, WFDC6, MORN5, SUGP2, NEK10, MEGF8, ARHGAP39, COL4A5, TMEM231, ATG9A, WDR27, PTPRU, SHROOM3, DLEC1, SPATA20,
GPR162, IFT140, ARF4P4, SNTN, CFAP57, RSPH4A, CFAP46, CAPSL, PLXNB2, NPIPA1, APP, PTOV1, UBTFL8, CDC42BPB, KATNIP, DNAI1, MAPK15, MYO16, IFT172, PRRC2B, CFAP263, TEKT1, FOXJ1, PLXNB1, PTPRS,
SPAG17, MUC16, PABPC1L, LRRC46, HSPA12A, ROPN1L, DNAH2, LRRC10B, TTC29, TRAK1, ASAP3, CFAP45, CFAP73, DLG5, RC3H2, WDR6, ODAD4, WFDC2, CRB2, CD164L2, SEPTIN2, NFATC4, BPIFB1, ZBTB14, FNBP1L
